Organism: Homo sapiens
Source: Enrichr library huMAP
Set type: proteins that physically interact with the named protein or belong to its complex
Resource: http://proteincomplexes.org/

Genes (9):
- CCT2 (chaperonin containing TCP1 subunit 2)
- CCT4 (chaperonin containing TCP1 subunit 4)
- CCT5 (chaperonin containing TCP1 subunit 5)
- CCT6A (chaperonin containing TCP1 subunit 6A)
- CCT6B (chaperonin containing TCP1 subunit 6B)
- PDCL3 (phosducin like 3)
- TCEA1 (transcription elongation factor A1)
- TCP1 (t-complex 1)
- TXNDC9 (thioredoxin domain containing 9)

Gene list: CCT7
